Set: ribosomal small subunit assembly
Species: Homo sapiens
Database: Harmonizome dataset GO Biological Process Annotations 2023
Description: The aggregation, arrangement and bonding together of constituent RNAs and proteins to form the small ribosomal subunit. (Gene Ontology, GO_0000028)
Link: http://amigo.geneontology.org/amigo/term/GO_0000028
Set type: biological process
Association: gene-biological process associations from curated gene annotations
Measurement: association by literature curation

Genes (18):
ABT1, ERAL1, LOC102724159, MRPS11, MRPS7, PRKDC, PWP2, RPS14, RPS15, RPS19, RPS27, RPS27L, RPS28, RPS5, RPSA, RRP7A, RRP7BP, XRCC5
